Hydrogenobacter thermophilus: curated Gene Ontology annotations
Source: UniProt-GOA
Evidence codes: IDA direct assay

nitrite reductase (NO-forming) activity (molecular function, GO:0050421)
- nirS (Nitrite reductase): enables, IDA PMID:16781467
